Organism: Canis lupus familiaris
Source: Gene Ontology annotations
Aspect: molecular function
Evidence codes: IBA biological aspect of ancestor; IEA electronic annotation

Genes annotated directly (6):
- GABRB1 (gamma-aminobutyric acid type A receptor subunit beta1): contributes to, IBA
- GABRB2 (gamma-aminobutyric acid type A receptor subunit beta2): contributes to, IBA; IEA
- GABRB3 (gamma-aminobutyric acid type A receptor subunit beta3): contributes to, IBA; IEA | enables, IEA
- GABRD (gamma-aminobutyric acid type A receptor subunit delta): contributes to, IBA
- GABRP (gamma-aminobutyric acid type A receptor subunit pi): contributes to, IBA | enables, IEA
- GABRQ (gamma-aminobutyric acid type A receptor subunit theta): contributes to, IBA

Genes annotated directly: enables, IEA (4):
GABRA5 GABRA2 GABRA3 GABRE

GO term: GABA-gated chloride ion channel activity
Enables the transmembrane transfer of a chloride ion by a channel that opens when GABA has been bound by the channel complex or one of its constituent parts.
Identifier: GO:0022851
Parent terms: is a chloride channel activity; is a transmitter-gated monoatomic ion channel activity; is a ligand-gated monoatomic anion channel activity
